fatty aldehyde dehydrogenase (NAD+) activity
Bos taurus, Gene Ontology annotations

Catalysis of the reaction: a fatty aldehyde + H2O + NAD+ = a fatty acid + 2 H+ + NADH.

Identifier: GO:0102673
Synonyms: fatty aldehyde dehydrogenase activity
Parent terms: is a aldehyde dehydrogenase (NAD+) activity
Child terms with annotated genes: long-chain fatty aldehyde dehydrogenase (NAD+) activity (3); medium-chain fatty aldehyde dehydrogenase (NAD+) activity (7)
Aspect: molecular function
Evidence codes: IEA electronic annotation

Genes annotated directly (1):
- ALDH9A1 (aldehyde dehydrogenase 9 family member A1): enables, IEA

Further genes annotated to more specific terms (7):
ADH5 ALDH1A1 ALDH1B1 ALDH3A1 ALDH3A2 ALDH3B1 ALDH7A1
